Organism: Canis lupus familiaris
Source: Gene Ontology annotations
Aspect: molecular function
Evidence codes: IBA biological aspect of ancestor; IEA electronic annotation

Genes annotated directly (1):
- SLC25A26 (solute carrier family 25 member 26): enables, IBA; IEA

GO term: S-adenosyl-L-methionine transmembrane transporter activity
Enables the transfer of S-adenosylmethionine from one side of a membrane to the other. S-adenosylmethionine is S-(5'-adenosyl)-L-methionine, an important intermediate in one-carbon metabolism.
Identifier: GO:0000095
Synonyms: S-adenosyl methionine permease activity; S-adenosyl methionine transporter activity; S-adenosylmethionine permease activity; S-adenosylmethionine transmembrane transporter activity; SAM transmembrane transporter activity
Parent terms: is a sulfur compound transmembrane transporter activity
Child terms with annotated genes: S-adenosyl-L-methionine:S-adenosyl-L-homocysteine antiporter activity (1)
